positive regulation of membrane depolarization (GO:1904181)
Mus musculus, miEAA, GO Annotations indirect mature

microRNAs (1):
mmu-miR-153-3p
